Organism: Homo sapiens
Source: Enrichr library Elsevier Pathway Collection
Set type: genes taking part in a curated pathway
Resource: http://www.transgene.ru/disease-pathways/

Genes (26):
ADRB2, MAP2K2, STX12, PICALM, PLCB1, MAPK1, CAV1, SRC, GNAS, PRKCE, CLTA, AP2B1, CLTC, BRAF, GNA11, RASGRF1, ANXA2, ADRA2C, AMPH, RASGRP1, MAP2K1, ARRB1, GNA15, RAP1A, SYT1,
ITPR1

Gene list: ADRA2C/ADRB2 -> Synaptic Endocytosis
